Disease: molybdenum cofactor deficiency
Species: Caenorhabditis elegans
Database: Alliance of Genome Resources disease annotations
Description: A metal metabolism disease characterized by encephalopathy that worsens over time resulting from the absence of molybdenum cofactor which leads to accumulation of toxic levels of sulphite and neurological damage.
Identifier: DOID:0111165
Synonyms: combined deficiency of sulfite oxidase, xanthine dehydrogenase and aldehyde oxidase; COMBINED MOLYBDOFLAVOPROTEIN ENZYME DEFICIENCY; MOCOD
Parent terms: is a metal metabolism disorder
Child terms with annotated genes: molybdenum cofactor deficiency type B (1); molybdenum cofactor deficiency type A (2); molybdenum cofactor deficiency type C (3)
Evidence codes: IEA electronic annotation

Associated genes (1):
- moc-3 (Molybdopterin-synthase sulfurtransferase): implicated via orthology, IEA based on MOCS3 (Hsa)

Further genes annotated to more specific terms (6):
- F49H6.5 (GTP 3',8-cyclase)
- lin-46 (MoeA N-terminal and linker domain-containing protein)
- moc-1 (MoaB/Mog domain-containing protein)
- moc-2 (molybdopterin molybdotransferase)
- moc-5 (GTP 3',8-cyclase)
- nmrk-1 (Molybdopterin synthase catalytic subunit)
